GO term: uracil binding
Species: Mus musculus
Database: Gene Ontology annotations
Description: Binding to uracil.
Identifier: GO:0002058
Parent terms: is a pyrimidine nucleobase binding
Aspect: molecular function
Evidence codes: IBA biological aspect of ancestor; ISO sequence orthology; ISS sequence or structural similarity

Genes annotated directly (2):
- Dpyd (dihydropyrimidine dehydrogenase): enables, IBA; ISO
- Dpys (dihydropyrimidinase): enables, ISO; ISS PMID:8307005
